# ICE1 (interactor of little elongation complex ELL subunit 1)

Organism: Homo sapiens
Source: ChIP-Atlas target genes
Method: ChIP-seq peaks within 1 kb of the transcription start site, averaged over public experiments; at most 1,000 genes are listed

Genes ranked by mean peak score (1000):
WDR74 METTL3 ZNF484 SLX4IP POLDIP3 ZNF649 CXXC1 SZRD1 CDK5RAP2 ZNF350 RAB7A SLMAP KAT7 LEMD2 C12orf57 CRADD STRIP1 PRKCSH ODAD3 CCDC174 USP31 TTI2 SIRT4 CCDC124 C1orf174
ZFP37 PTBP1 TOMM40L ATP13A1 TPGS1 ZNF585A TOR1A GHITM PREPL CAMKMT XPO6 IMP4 VMA22 CARD8 FARSA SCYL3 SHLD1 PRR14 ZNF615 TM9SF4 VPS35L PRPSAP1 TYW2 PARP2 DYNC2I2
KNSTRN GET4 RPS27 SH3BP5L HACD2 DNAJB4 KNL1 MAP1LC3B FBXO31 TBC1D17 AKT1S1 CPEB4 S100A13 CHTOP RPL13A IPO8 FBXO38 UQCRH LRRC41 MCOLN1 MTRNR2L2 RRM1 PSMB5 NOP53 TXNDC15
DAXX CCDC167 MRPL52 KIF15 KIAA1143 NDUFS2 AP5Z1 RACK1 EXOSC2 TTLL11 ZBED5 BAX MED25 UFD1 CDC45 NELFA FBXL19 ATP6V0D1 PNISR MTRNR2L8 MTHFR CLCN6 NDUFB5 MRPL47 PSMC5
FTSJ3 MORF4L1 ECH1 TMED10 ZNF81 DARS2 CENPL CLK1 EIF4G2 QTRT1 CAMLG SPHK2 TRAPPC2L GALNS ATF7IP TCP11L1 ZNF524 FIZ1 BROX AIDA STAT3 SDF4 B3GALT6 MORN4 RPUSD4
SIRAL1 FEM1A PSMD8 SPNS1 HOXC13 ILF3 CDK4 TMEM259 FUZ RACGAP1 ZNF747 GBA1 WASHC2C ZNF613 CEP350 ZBTB11 USF1 PLD3 C19orf47 SLC35A5 ATG3 ZC3H6 ZNF185 WASHC5 NSMCE2
KAT5 COMMD9 DPAGT1 ZNF764 KHDC4 KLHL12 NR1H3 ACP2 TMEM91 B9D2 SUMF1 TRA2B DEDD UBE2Q1 ZNF688 SASS6 ATP6V1G1 GART LAMP1 RBM8A CUEDC2 UBE2B CDKL3 THAP4 ATG4B
RAD9A DHX8 IPPK OXSR1 C7orf25 INO80B HOXB7 CUTA PIP4P1 RGPD2 RGPD1 AP2B1 CNNM2 RMND1 DCPH1 WASHC2A SGO1 MED13 MED28 LRRC37A3 SLC38A7 NARS1 SLC36A1 ZBTB40 TBC1D30
GNS DVL2 PHF8 OSGEP APEX1 TBL3 ZC3H11A C12orf43 MRPS23 ZNF614 RPL12 LRSAM1 CACUL1 VPS33A TYW3 CRYZ ZNF207 KATNB1 YWHAE CEP162 SPPL3 TTC31 CCDC142 PTRHD1 CENPO
CATSPERG TSSK6 NDUFA13 MRPS18C HELQ WDR62 THAP8 NAGPA ATP6V1C1 PHB2 RPS11 NME1-NME2 NME1 ALG1 HEXA SRSF3 NUP188 DOLK RCAN1 CLN3 COMMD8 TRMO UBN1 GLYR1 NAPEPLD
IP6K1 RRAGC TRAPPC8 RPTOR SYNRG UBE2G1 LARS2 WBP1L SMG5 BOLA1 VPS11 TPP1 SLC68A1 PLPBP EIF3E MRPS15 ZC3HC1 EIF4E TMEM101 G6PC3 SHOC2 BBIP1 CCDC80 NARF FNIP1
CDKAL1 KANSL3 SMG8 ANKRD13A RCCD1 CC2D1B VPS50 HEPACAM2 TSC2 NTHL1 MIGA1 PCIF1 UBA52 MVB12A BST2 FDX2 ZFYVE26 GNL3L STMN1 RETREG2 CNPPD1 ZFC3H1 THAP2 HNRNPD EXD2
ZNF41 ZNF292 COG1 UBAP2L HCFC1 LTAP1 THAP6 HOOK2 SECISBP2L H4C3 CDK7 TTC17 ATE1 SFSWAP INTU SOCS5 MPDU1 LOC100996842 AFF4 ZNF318 MFSD1 CSNK1A1 CCDC59 PRPF3 MARCHF8
HPS5 GTF2H1 ZNF507 EPC1 MSX2 TMEM94 MFF BLOC1S5 U2SURP TNPO2 LAMTOR1 NEURL2 CTSA SGTA BNIP1 TMEM187 HNRNPUL1 NUP35 SLC16A13 UVRAG EIF3F TMEM42 HAGH FAHD1 WDR7
ATP6V0E1 UFC1 ZCCHC4 TRMT1 TACO1 CLCN7 TMEM217 TBC1D22B SPOCD1 VMA12 POLDIP2 CTNNB1 RAB6A PPP1R21 SLC25A44 GPR137 NAPA TTC16 TMEM131 PTRH1 RPL38 STX16 FAM193B BLOC1S1 CWC25
GALT GATB ZFTRAF1 ATP5MF-PTCD1 ATP5MF ARFGEF2 NUF2 CSTF2T FNDC3A SART3 ISCU GIT2 TTC1 OSBPL11 TAF5 POLR3D CHCHD5 MED23 UROD TEPSIN PEF1 NDUFAF8 HECTD3 MORC2 SETDB2
CAB39L ATP6V1H SF3A3 ATP6V0B ALG10 RPS6KB2 LONP1 CATSPERD AQR KIF27 UBAP2 USE1 NCDN KIAA0319L MRPL27 EME1 SCAMP3 GALK2 EIF2D COPS2 ELOB IDH3B SSBP1 TDG RAD23A
PGK1 MTF2 PTPDC1 NFX1 NDUFS3 KBTBD4 SRP68 SIRT2 NFKBIB AMDHD2 PRRC2C FDXR H4C15 H4C14 FAM204A CCDC86 PSMF1 TIMM13 NOLC1 RLF MRPL36 METTL2A UTP20 SPAG9 SEPTIN7
CFAP251 ZC3H4 PPWD1 CENPK TOM1 RBM19 SLC33A1 NUDCD3 ADK MRPL45 MRPL44 CMTR2 VPS25 H4C4 NOC4L DDX51 ATXN3 TNRC6B TMEM242 DOHH CSNK2A1 RIDA POP1 RAB21 PHC3
ABRAXAS2 UQCC4 FAF1 ZNF512 TATDN3 PDCD6IP NSL1 H4C12 ALKBH2 MCMBP GTF2H2C_2 WDR11 H4C11 YIPF2 TIMM29 PRRG2 NOSIP MRPL21 IGHMBP2 CSTF1 AURKA DCTN4 SNRPA SMC3 ACTMAP
TEN1 PGBD4 EMC7 ACOX1 MTMR4 DEPTOR STARD13 SERF2 PPP6R1 H2BC4 H2AC6 DMAP1 LZTFL1 EMC2 RBM25 NDUFS7 EIF1B IPO4 HEXIM2 AMD1 SLC39A9 MCCC1 ERH SLC25A32 DCAF13
SPRING1 RNFT2 DCP1A CCDC90B ZAR1L BRCA2 RPL23 THAP5 INTS10 DNAJB9 GTF2H2 MED24 H4C5 PAFAH2 MRPL1 KDM4C CRELD2 ALG12 UBXN1 ZC3H18 NOL11 SAMM50 TRIP4 BPTF THRAP3
THAP1 PAGR1 USPL1 INO80C HMGB1 CWF19L1 CDK5RAP1 GBX2 BUB3 NECAP2 CPPED1 INTS12 GSTCD SNRPE ALG10B PKN2 MAX PRPSAP2 PCOTH MIPEP GPAM XRRA1 SPCS2 LMTK2 KNTC1
GTF2H2C COMMD4 ZNF609 SPG11 GPATCH3 MKRN3 GZF1 PRMT3 PRDX6 E2F6 USP30 VIRMA THBS4 MTX3 TMEM116 ERP29 SLC25A38 SURF6 KANSL1L VPS8 RBM28 DNAJC16 HPS1 HDAC4 SNX5
MGME1 KRR1 NUTM1 NOP10 NDUFA9 AKAP3 MFN1 MRPL16 DENND6A MRPS31 MRPS14 H4C2 BMS1 TOPORS TZMP1 AIP TK1 MRPS10 ANGEL2 TAF12 SNRPB2 DDX18 ACAD9 NEU1 UBXN6
SEC13 RNASEK ASPSCR1 TOR1B POLR2J3 SLC35A4 CCNYL1 APBB3 SRSF2 MFSD11 EIF3K IKZF5 ACADSB MRPS35 SELENOH UQCC6 SNAP29 SMIM10L1 PRH1-TAS2R14 PI4KA CIPC CCAR2 CDK20 ANAPC5 TSR3
GNPTG SAV1 MIEN1 DHDDS RPF2 MANF DNPH1 UTP3 RPA2 TVP23B SF3B4 XKR9 TSFM SRSF5 NACA LACTB2 CAMK2D RNMT MIMS1 GID4 ATPAF2 HOXA7 PSMB4 MYDGF MCM7
DRG2 AP4M1 TOP3A SMCR8 SLC39A11 CSDE1 WDR24 RPL22 MRPS11 MRPL46 VTA1 TXNL4B NMBR MRPL58 DHX38 KLHL20 BANP TOMM22 MLH1 EPM2AIP1 MRPS28 SLC60A2 ZNF268 RPRD2 PNPLA6
ZNF25 MRM3 GLOD4 DYRK1A RIF1 TEF VPS16 PCED1A SUPV3L1 OVCA2 COX8A ADPRHL1 PIP5K1A DGAT1 WSB1 RRP15 MRPL3 SLC24A1 INTS14 VPS26A ZNF789 KDSR FAN1 COX16 SMARCD2
DCAF10 TOR1AIP1 OTUD3 TANGO6 PSMD9 MED18 HPD TIMM22 BRF2 ADPRS TEFM GTF2H3 EIF2B1 DIP2B DDX5 TAF1C SAE1 ZNF143 SUB1 PEX7 RARS1 SHPK CTNS BORCS7 B9D1
PTCD2 MRPS27 RPL27 NDUFS4 EIF3B WDR36 IPO11 ALKBH3 TRUB2 COQ4 RAB5A EFHB RTN4IP1 QRSL1 SNX17 NSG2 EIF2B4 CCDC9 ATP5MC2 C19orf53 C17orf75 BABAM1 SNRNP48 RPS7 TRIM37
ZNF830 TAS1R1 NOL9 CCT6B RIMOC1 CREBRF SF3B1 ATIC MAPRE1 GRN EIF2B3 CUL5 TRIAP1 SUPT5H GTF3C3 CIRBP MTIF2 POLR1H SREK1 MICOS13 HSD11B1L TAB3 SRP9 ERAL1 COX7A2
TAF2 ATG14 DHPS NDC80 METTL4 GAA SNX13 OPA1 RBSN TCEA2 WDR6 TMEM208 SEC22B NUP54 FBXL9P HSPBP1 PDK2 AFTPH RAB29 PDSS2 PCBP1 NXF1 GPATCH4 C8orf33 EIF4A1
EIF2B5 YBX1 NPTN RABEP1 NR1H2 DDT GPX1 FRA10AC1 SLC37A3 SF3B6 RPS20 MAFG FAM228B SYT7 ZNF286A MCM10 IRF9 ATF1 WASHC4 SC5D LNPK ANXA6 TOGARAM1 KLHL28 SCFD1
M6PR KLRG1 USP21 TEX14 SLC25A26 RAD51C DPH1 PPIP5K2 LAMTOR5 GIN1 OXA1L MRPS7 GGA3 EIF4G1 ZNHIT1 YJU2 WRAP53 TP53 PLOD3 NDUFAF5 ESF1 ATG5 LRRC37B NKIRAS2 DNAJC7
WDR53 TMEM115 FBXO45 HIPK1 C2CD5 LOC101928764 ZNF776 TRUB1 SRRT SDHAF3 RBM42 HNRNPM COMMD2 ANKRD12 KAT6A DFFA NFAT5 MYL12A PSMD3 MTMR9 JRK DLX2 AMMECR1L RUVBL1 VAC14
UCHL5 TTC4 TACC2 RO60 MFGE8 NRAS CCAR1 PARL SMN2 SMN1 RUSC1 RC3H2 GPRC5B TM2D1 LRRC8A KYAT1 HCFC2 GLT8D2 WDR18 LYPLA2 VCPIP1 RPS28 NDUFA7 C8orf44-SGK3 TAB1
PRPF38A ORC1 PPM1H INTS6 PMPCB MEGF9 HNRNPA1 CBX5 NIP7 NAT10 FAM149B1 ECD COG8 MFN2 ING4 IFTAP CDIP1 USP28 TUT1 RRAGB TBCEL-TECTA TBCEL EXOC1 PEX19 NAGLU
IFT38 SLC39A1 SETD3 FAM162A CREB3L4 CCNK MIX23 AP1G1 ATP5MC1 MRPL40 HIRA CCDC91 SFPQ SKIC3 KCTD5 HINFP GTF2A1 DDX42 CCDC47 CCDC125 ARSK URM1 PNRC2 SLC25A51 DHX16
RANBP6 RAB5IF PLA2G6 FLCN ZNF385B PEX12 DEF6 TRMT44 SLC39A13 ACOX3 ABCB6 MPV17 ANGEL1 PTCD1 HOXC10 HDGFL2 CPSF4 HIKESHI DDX41 APRT PPP1R12B EIF4A3 FANCD2 ATP6V0C SSR3
